regulation of anoikis
Macaca mulatta, Gene Ontology annotations

Any process that modulates the frequency, rate or extent of anoikis.

Identifier: GO:2000209
Synonyms: regulation of detachment induced cell death; regulation of suspension induced apoptosis
Parent terms: is a regulation of apoptotic process
Regulates: regulates anoikis
Child terms with annotated genes: positive regulation of anoikis (4); negative regulation of anoikis (12)
Aspect: biological process
Evidence codes: IEA electronic annotation

Genes annotated directly (1):
- ANKRD13C (ankyrin repeat domain 13C): involved in, IEA

Further genes annotated to more specific terms (15):
- SIK1 (salt inducible kinase 1)
- SNAI2 (snail family transcriptional repressor 2)
- NOTCH1 (notch receptor 1)
- BCL2 (BCL2 apoptosis regulator)
- ITGA5 (integrin subunit alpha 5)
- NTRK2 (neurotrophic receptor tyrosine kinase 2)
- MCL1 (MCL1 apoptosis regulator, BCL2 family member)
- PTRH2 (peptidyl-tRNA hydrolase 2)
- TLE1 (TLE family member 1, transcriptional corepressor)
- MYBBP1A (MYB binding protein 1a)
- BRMS1 (BRMS1 transcriptional repressor and anoikis regulator)
- SRC (SRC proto-oncogene, non-receptor tyrosine kinase)
- ZNF304 (zinc finger protein 304)
- PIK3CA (phosphatidylinositol-4,5-bisphosphate 3-kinase catalytic subunit alpha)
- ITGB1 (integrin subunit beta 1)
